# UGAAGCU

Organism: Mus musculus
Source: miEAA, miRBase Seed family mature

microRNAs (1):
mmu-miR-127-5p
